metabolic acidosis
Rattus norvegicus, Rat Genome Database disease ontology annotations

An acquired metabolic disease that characterized by excessive production of acid.

Identifier: DOID:0050758
Synonyms: metabolic acidoses
Parent terms: is a acquired metabolic disease; is a Acidoses
Child terms with annotated genes: diabetic ketoacidosis (9); lactic acidosis (68); Recurrent Metabolic Crises with Variable Encephalomyopathic Features and Neurologic Regression (2)
Evidence codes: IDA direct assay; IEP expression pattern; IMP mutant phenotype; ISO sequence orthology

Genes annotated directly (37):
- Arid1b (AT-rich interaction domain 1B): ISO from ClinVar PMID:10361086
- Asl (argininosuccinate lyase): ISO from ClinVar PMID:25741868
- Ca1 (carbonic anhydrase 1): ISO from ClinVar PMID:25741868
- Cacna1a (calcium voltage-gated channel subunit alpha1 A): ISO from ClinVar PMID:26467025
- Creld1 (CRELD disulfide isomerase 1): ISO from ClinVar PMID:25741868
- Cyp11b3 (cytochrome P450, family 11, subfamily b, polypeptide 3): ISO from ClinVar PMID:15240589
- Dab2 (DAB adaptor protein 2): IEP PMID:22357915
- Dld (dihydrolipoamide dehydrogenase): ISO from ClinVar PMID:11186938
- Echs1 (enoyl-CoA hydratase, short chain 1): ISO from ClinVar PMID:25741868
- Edn1 (endothelin 1): treatment, IDA PMID:17255858
- Fars2 (phenylalanyl-tRNA synthetase 2, mitochondrial): ISO from ClinVar PMID:25741868
- Foxred1 (FAD-dependent oxidoreductase domain containing 1): ISO from ClinVar PMID:25741868
- Gata6 (GATA binding protein 6): ISO from ClinVar PMID:25741868
- Gatm (glycine amidinotransferase): ISO from ClinVar PMID:25741868
- Hadhb (hydroxyacyl-CoA dehydrogenase trifunctional multienzyme complex subunit beta): ISO from ClinVar PMID:25741868
- Hmgcs2 (3-hydroxy-3-methylglutaryl-CoA synthase 2): ISO from ClinVar PMID:25741868
- Hsd17b10 (hydroxysteroid (17-beta) dehydrogenase 10): ISO from ClinVar PMID:25741868
- Huwe1 (HECT, UBA and WWE domain containing E3 ubiquitin protein ligase 1): ISO from ClinVar PMID:25741868
- Kcnj16 (potassium inwardly-rectifying channel, subfamily J, member 16): IMP PMID:30605394
- Kcnj16<em1Mcwi>: IMP PMID:30605394
- Mmut (methylmalonyl-CoA mutase): ISO from ClinVar PMID:11528502
- Myh9 (myosin, heavy chain 9): IEP PMID:22357915
- Ndufv1 (NADH:ubiquinone oxidoreductase core subunit V1): ISO from ClinVar PMID:23631824
- Ocrl (OCRL, inositol polyphosphate-5-phosphatase): ISO from ClinVar PMID:25741868
- Oxct1 (3-oxoacid CoA transferase 1): ISO from ClinVar PMID:25741868
- Pdha1 (pyruvate dehydrogenase E1 subunit alpha 1): ISO from ClinVar PMID:25741868
- Ptpn11 (protein tyrosine phosphatase, non-receptor type 11): ISO from ClinVar PMID:11704759
- Rhcg (Rh family, C glycoprotein): IEP PMID:16144966
- Rmnd1 (required for meiotic nuclear division 1 homolog): ISO from ClinVar PMID:25741868
- Runx2 (RUNX family transcription factor 2): IEP PMID:29420074
- Sbds (Sbds, ribosome maturation factor): ISO from ClinVar PMID:12496757
- Slc26a3 (solute carrier family 26 member 3): ISO from ClinVar PMID:25741868
- Slc38a3 (solute carrier family 38, member 3): treatment, IEP PMID:16954343
- Slc4a1 (solute carrier family 4 member 1 (Diego blood group)): IEP PMID:19439519
- Slc7a7 (solute carrier family 7 member 7): ISO from ClinVar PMID:21308987
- Tra2b (transformer 2 beta): ISO from ClinVar PMID:25741868
- Vars2 (valyl-tRNA synthetase 2, mitochondrial): ISO from ClinVar PMID:25741868

Genes annotated directly: ISO from ClinVar (8):
- Arid2 (AT-rich interaction domain 2)
- Foxi1 (forkhead box I1)
- Las1l (LAS1-like, ribosome biogenesis factor)
- Mtor (mechanistic target of rapamycin kinase)
- Slc16a1 (solute carrier family 16 member 1)
- Slc1a4 (solute carrier family 1 member 4)
- Son (SON DNA and RNA binding protein)
- Umod (uromodulin)

Further genes annotated to more specific terms (70):
mt-Nd6, Pygl, Rtn4ip1, Pc, Dlat, Trmt10c, Mrps23, Oplah, Apoo, Agk, Suclg1, Ren, Ins2, Gnb1, Hmbs, Mybpc3, Dnm1l, Ca5a, Bcs1l, Insr, Iscu, Dguok, Pus7, Tafazzin, Pdp1,
Pdhx, Serpina7, Mpc1, Palb2, Wnt7a, Slc25a42, Dnmt3a, Lias, Lonp1, Trmu, Plat, Ngly1, Kcnj11, Tars2, Foxg1, Fbxl4, Pax4, Aqp2, Surf1, Arx, Pdhb, Polg, Chchd4, Lars2, Mrps16,
Letm1, Opa1, Pnpla8, Pdx1, Pnpt1, Cdkl5, Tufm, Atp5po, Suclg2, Fbp1, Rrm2b, Tango2, Scn4a, Tsfm, Ppp1r12b, Slc25a19, Hnf4a, Tmem70, Mefv, Kcnh5
